Organism: Homo sapiens
Source: DisGeNET, all sources
Class: Congenital Abnormality

Score 0.1 to 0.3 (95):
DNAH11, ARL3, DNAH5, DNAH9, EVC, DRC4, GLI1, IRF6, MSX1, OTX2, PRRX1, NECTIN1, RPGR, SPAG1, WT1, USP11, OFD1, TP63, CEP104, KIAA0586, PQBP1, CCNO, PIBF1, KATNIP, RPGRIP1L,
DNAAF11, DNAH1, DNAI1, NPHP3, B9D1, STK36, WDPCP, TMEM216, NME8, ZMYND10, DYNC2LI1, HYDIN, AHI1, MKS1, DNAAF5, CCDC40, ODAD2, CEP55, DNAAF2, CFC1, DNAH7, INPP5E, CFAP298, RPGRIP1, CC2D2A,
PIEZO2, DNAI2, TMEM237, CPLANE1, TMEM231, TCTN1, CSPP1, TCTN2, CEP290, ARMC9, B9D2, ODAD4, DNAL1, RSPH3, TMEM107, HES7, CFAP300, DRC2, RSPH1, TMEM67, DRC1, ODAD1, CEP41, LRRC56, ODAD3,
MMP21, DNAAF1, EVC2, DNAAF6, CEP120, DNAAF4, PKD1L1, UBR1, ARL13B, HYLS1, RSPH9, GAS2L2, CCDC39, MCIDAS, RSPH4A, DNAAF3, DNAJB13, DNAAF19, FAM187A, NPHP3-ACAD11

Score below 0.1, mostly text-mined (9):
CFAP53, ZIC3, RN7SL263P, GDF1, PITX2, PKD1, PKD2, UVRAG, NME7

Disease: Situs inversus totalis
UMLS: C4551493
